GO term: dendritic spine
Species: Gallus gallus
Database: Gene Ontology annotations
Description: A small, membranous protrusion from a dendrite that forms a postsynaptic compartment, typically receiving input from a single presynapse. They function as partially isolated biochemical and an electrical compartments. Spine morphology is variable:they can be thin, stubby, mushroom, or branched, with a continuum of intermediate morphologies. They typically terminate in a bulb shape, linked to the dendritic shaft by a restriction. Spine remodeling is though to be involved in synaptic plasticity.
Identifier: GO:0043197
Synonyms: dendrite spine
Parent terms: is a neuron spine; is a postsynapse; part of dendrite
Child terms with annotated genes: dendritic spine membrane (8); spine apparatus (1)
Aspect: cellular component
Evidence codes: IBA biological aspect of ancestor; IEA electronic annotation; ISS sequence or structural similarity

Genes annotated directly (5):
- ARC (activity regulated cytoskeleton associated protein): located in, ISS; IEA
- TENM2 (teneurin transmembrane protein 2): located in, IEA; ISS
- PDLIM4 (PDZ and LIM domain 4): located in, ISS; IEA
- DTNBP1 (dystrobrevin binding protein 1): located in, ISS
- SRGAP2 (SLIT-ROBO Rho GTPase activating protein 2): is active in, IBA; IEA | located in, IEA

Genes annotated directly: is active in, IBA (13):
AKAP5, APBA1, APBA2, APBA3, GRIA1, GRIA2, GRIA4, KBP, LZTS1, LZTS3, NTRK2, RHOA, SHANK2

Genes annotated directly: located in, IEA (38):
- A0A8V0YC00
- A0A8V0ZAK7
- ABHD17B (abhydrolase domain containing 17B)
- ABHD17C (abhydrolase domain containing 17C)
- ABR (ABR activator of RhoGEF and GTPase)
- ADORA1 (adenosine A1 receptor)
- ALS2 (alsin Rho guanine nucleotide exchange factor ALS2)
- APP (amyloid beta precursor protein)
- BCR (BCR activator of RhoGEF and GTPase)
- CD3E (CD3 epsilon subunit of T-cell receptor complex)
- CTTN (cortactin)
- CTTNBP2 (cortactin binding protein 2)
- DGKI (diacylglycerol kinase iota)
- FARP1 (FERM, ARH/RhoGEF and pleckstrin domain protein 1)
- FBXO2 (F-box protein 2)
- FMR1 (Fragile X messenger ribonucleoprotein 1)
- FXR1 (FMR1 autosomal homolog 1)
- GIPC1 (GIPC PDZ domain containing family member 1)
- GPM6A (glycoprotein M6A)
- GRIN2A (glutamate ionotropic receptor NMDA type subunit 2A)
- GRM3 (glutamate metabotropic receptor 3)
- HOMER1 (homer scaffolding protein 1)
- ITGB1 (integrin subunit beta 1)
- MYH10 (myosin, heavy chain 10, non-muscle)
- NEURL1 (neuralized E3 ubiquitin protein ligase 1)
- NGFR (nerve growth factor receptor)
- NOS1 (nitric oxide synthase 1)
- NR1D1 (nuclear receptor subfamily 1 group D member 1)
- PALM (paralemmin)
- PALMD (palmdelphin)
- PPFIA2 (PTPRF interacting protein alpha 2)
- PRKAR2B (protein kinase cAMP-dependent type II regulatory subunit beta)
- PSD (pleckstrin and Sec7 domain containing)
- PTEN (phosphatase and tensin homolog)
- PTPRO (protein tyrosine phosphatase, receptor type O)
- RPH3A (rabphilin 3A)
- STRN (striatin)
- ZNF804A (zinc finger protein 804A)

Genes annotated directly: is active in, IBA | located in, IEA (7):
ARHGAP44, FRMPD4, GRID2, KCND2, OPHN1, SEZ6, SHANK3

Genes annotated directly: is active in, IEA (4):
BLOC1S6, GABRB3, GPHN, ZDHHC12

Further genes annotated to more specific terms (9):
ATP6AP2 CLCN2 DAGLA GPER1 SHISA6 SHISA8 SHISA9 SYNPO TRPV1
